# Purine salvage

Organism: Homo sapiens
Source: Harmonizome dataset Reactome Pathways 2024
Set type: pathway
Association: protein-pathway associations from curated pathways
Measurement: association by literature curation

Genes (13):
- ADA (adenosine deaminase)
- ADK (adenosine kinase)
- AMPD1 (adenosine monophosphate deaminase 1)
- AMPD2 (adenosine monophosphate deaminase 2)
- AMPD3 (adenosine monophosphate deaminase 3)
- APRT (adenine phosphoribosyltransferase)
- DCK (deoxycytidine kinase)
- DGUOK (deoxyguanosine kinase)
- GMPR (guanosine monophosphate reductase)
- GMPR2 (guanosine monophosphate reductase 2)
- HPRT1 (hypoxanthine phosphoribosyltransferase 1)
- MAPDA (N6-Methyl-AMP deaminase)
- PNP (purine nucleoside phosphorylase)

Link: https://reactome.org/PathwayBrowser/#/R-HSA-74217
